Organism: Mus musculus
Source: Gene Ontology annotations
Aspect: biological process
Evidence codes: ISO sequence orthology

Genes annotated directly (1):
- Sirt7 (sirtuin 7): involved in, ISO

Further genes annotated to more specific terms (15):
Macroh2a2, Nop53, Pih1d1, Mars1, Nucleolin, Crebbp, Pwp1, Ddx11, Macroh2a1, Ippk, Dedd, Smarcb1, Nol11, Smarca4, Mtor

GO term: regulation of transcription of nucleolar large rRNA by RNA polymerase I
Any process that modulates the frequency, rate or extent of transcription of nuclear large rRNA mediated by RNA polymerase I.
Identifier: GO:1901836
Synonyms: regulation of transcription of nuclear large rRNA transcript from RNA polymerase I promoter; regulation of transcription of nuclear rRNA large Pol I transcript
Parent terms: is a regulation of transcription by RNA polymerase I
Regulates: regulates nucleolar large rRNA transcription by RNA polymerase I
Child terms with annotated genes: negative regulation of transcription of nucleolar large rRNA by RNA polymerase I (5); positive regulation of transcription of nucleolar large rRNA by RNA polymerase I (11)
